LHX6 (LIM homeobox 6)
Homo sapiens, ChEA3 tissue library, urinary

Content: genes co-expressed with the factor in samples of this tissue

Co-expressed genes (300):
TAF7L, CDC20, STEAP1B, NUAK1, ZNF890P, RP11-104G3.7, CHST7, GPR150, RP11-760D2.10, KISS1, SLC35D3, RP11-321N4.5, PALD1, GRIN1, TUBB4B, HK2P1, MKRN2, NUP210, HMGA1P1, KCNS1, SRP9P1, RP11-463D19.2, RP11-805F19.4, SIGMAR1, OXCT2,
ACVRL1, PTCHD3P2, TXNDC5, HMGA1, ST6GALNAC4, CDKN2A, LDHAP3, RP11-529K1.3, AFAP1L1, KRT8P36, NUP188, DHCR7, DND1P1, CLDN5, MSMP, AC005943.2, RP11-77K12.1, ZSWIM3, TGFB1, MRPL49P2, PKN3, SCRN1, CAV1, TIE1, MCAM,
EIF4A1P4, JAG2, SEMA6B, RIBC2, GANAB, RP11-831H9.11, NCKIPSD, RP11-137J7.3, CPA5, CDCA8, FGFRL1, PPP2R5D, VAT1, IPO4, EPHX4, C17orf67, CTD-2278I10.6, TNFRSF10C, RPL32, TFDP1, MICB, FAM124B, ANGPT2, SPMAP2L, MESP2,
SLC29A1, LHB, CBY3, ABCA3, CANT1, MYLK2, TLCD1, ARMC6, PIEZO1, MAP6D1, GPR156, RHOQP1, UBQLN4P1, CHAMP1, TUBG1, ZNF815P, COLGALT1, CALM3, CLEC14A, VARS1, RP11-259P6.3, AP2A1, RUVBL2, TNFSF18, ACTR1A,
CMTM1, WDR46, AURKA, RP11-864I4.1, SLC35E4, COX6A1P2, TENM3, INTS5, DHX16, CCDC177, RPP25, CIZ1, RP11-109L13.1, EEF1A1P5, SMC1B, PPM1F, NCDN, PSMD3, FKBP1A, CPA4, RP11-740N7.4, RP11-561N12.5, OPRL1, SHE, ULBP3,
NADK, CDK2AP2P2, KIFC1, CAVIN1, PTPRF, QSOX2, HTATSF1P2, TPX2, PLK1, TMEM52, HYAL2, RPL23AP97, CDH5, ELK1, ICAM2, TRAM2, ADAM15, AC090498.1, RP11-474G23.1, NT5DC2, CDKN3, WBP1LP2, PMS2P10, EXOC6, TDRD10,
H2AX, DPP9, UBE2SP2, NHLRC1, ACLY, GPR75-ASB3, SCARF1, RPS2P32, PRR11, KLF14, NOMO1, FAM43A, ADISSP, UBE2S, RRM2, DLL3, EFTUD2, EEF1E1-BLOC1S5, DCTN1, SEC14L1, DDOST, TOB2P1, ERCC2, RP5-994D16.12, HHEX,
MEOX2, ECSCR, XPO6, CNTNAP3P2, RP11-73M18.2, RP11-511P7.4, RAB35, ECE1, DLL4, FSD1, SLC37A2, ANKRD1, RP5-862P8.3, ALG1L6P, KLHDC3, DOLK, KIF20A, PVR, RAF1, TGFBRAP1, FAM219A, KIF2C, NCLN, CAD, CST6,
KRT8P49, TOR1B, TMEM250, LDHAP4, RP11-47A17.2, CLDN9, NUP62, RPN1, RFLNB, PECAM1, DYSF, SLC27A4, LAP3P2, SAE1, BMP6, EMC1, VWF, FLII, EPHA2, EXOC2, RP11-386G11.11, GRAP, FLT4, PGF, MYBL2,
PPP1R18, CYCSP26, CTA-313A17.3, TM4SF18, UPF1, CH17-264B6.3, DAMA-236L13.20, GIMAP6, BYSL, DHX38, SACK1D, GPAT2, RP11-60C6.5, AC073621.2, AC018738.2, PARVB, LRRC59, SMKR1, AL021546.6, SBK3, RP11-512M8.5, CAPN11, MMP17, AC127070.1, HSPG2,
CKAP5, PXDC1, PPM1G, NOP9, SZRD1, C3orf36, MAP1LC3B2, FNDC10, ROBO4, MYCT1, LRRC20, PTDSS1, DNAAF5, GNB1, PLXND1, CCDC87, IRAK1, CLPSL2, BMX, S1PR1, ALKBH1, JCAD, SLC38A12, OR7E24, PRR29,
ABCF2, GTF2H4, HTR1B, BCKDK, RPS10P27, EGFL7, DIPK2B, KRT18P28, KRT18P51, SMPD4, INCENP, PRMT1, SLC35B2, LTBP2, MCTP1, ELOVL5, NUMBL, CDC37, AC098831.4, BORCS8-MEF2B, NRM, STT3A, CCNA2, RP11-174O3.1, MAST2
